Gene group: Ester bond hydrolases (EBH)
Species: Drosophila melanogaster
Database: FlyBase gene groups
Identifier: FBgg0001372
Parent terms: subgroup of Hydrolases (HYD)
Child terms with annotated genes: Unclassified ester bond hydrolases (EBH-U) (16); Sulfuric ester hydrolases (SEHYD) (8); Carboxylic ester hydrolases (CEBH) (131); Phosphatases (PHOSASE) (180); Nucleases (hydrolytic mechanism) (NASE) (104); Thiolester hydrolases (SHYD) (16); Phosphoric diester hydrolases (PDH) (33)

Unclassified ester bond hydrolases (EBH-U) (16):
- CG11309 (uncharacterized protein)
- CG15820 (uncharacterized protein)
- CG15879 (uncharacterized protein)
- CG18473 (uncharacterized protein)
- CG32112 (uncharacterized protein)
- CG3308 (uncharacterized protein)
- CG5704 (uncharacterized protein)
- CG5707 (uncharacterized protein)
- CG7632 (uncharacterized protein)
- CG9119 (uncharacterized protein)
- fal (falten)
- kraken (kraken)
- lama (lamina ancestor)
- meep (meep)
- Mesh1 (Metazoan SpoT homolog-1)
- PGAP3 (Post-GPI attachment to proteins 3)

Sulfuric ester hydrolases (SEHYD) (8):
CG18278 CG30059 CG32191 CG7402 CG7408 CG8646 Ids Sulf1

Carboxylic ester hydrolases (CEBH) (131):
- CG5665 (uncharacterized protein)
- Lip3 (Lipase 3)
- CG18301 (uncharacterized protein)
- CG4757 (uncharacterized protein)
- IleRS (Isoleucyl-tRNA synthetase)
- alpha-Est8 (alpha-Esterase-8)
- CG1307 (uncharacterized protein)
- sws (swiss cheese)
- CG6414 (uncharacterized protein)
- CG11029 (uncharacterized protein)
- Hmu (Hemomucin)
- regucalcin (regucalcin)
- CG18641 (uncharacterized protein)
- CG14717 (uncharacterized protein)
- CG15111 (uncharacterized protein)
- CG14507 (uncharacterized protein)
- CG6675 (uncharacterized protein)
- CG18258 (uncharacterized protein)
- CG6296 (uncharacterized protein)
- CG3184 (uncharacterized protein)
- Est-6 (Esterase 6)
- CG3635 (uncharacterized protein)
- IleRS-m (Isoleucyl-tRNA synthetase, mitochondrial)
- alpha-Est7 (alpha-Esterase-7)
- alpha-Est2 (alpha-Esterase-2)
- CG13282 (uncharacterized protein)
- PGAP1 (Post-GPI attachment to proteins 1)
- CG11608 (uncharacterized protein)
- CG2772 (uncharacterized protein)
- iPLA2-VIA (calcium-independent phospholipase A2 VIA)
- CG31871 (uncharacterized protein)
- Lip2 (Lipase 2)
- CG5191 (uncharacterized protein)
- CG42237 (uncharacterized protein)
- Hydr1 (alpha/beta hydrolase 1)
- CG6472 (uncharacterized protein)
- GXIVsPLA2 (GXIVsPLA2)
- alpha-Est6 (alpha-Esterase-6)
- inaE (inactivation no afterpotential E)
- alpha-Est5 (alpha-Esterase-5)
- CG31091 (uncharacterized protein)
- Est17
- CG17191 (uncharacterized protein)
- gas (gasoline)
- CG5162 (uncharacterized protein)
- CG11406 (uncharacterized protein)
- alpha-Est4 (alpha-Esterase-4)
- CG8093 (uncharacterized protein)
- CG8839 (uncharacterized protein)
- CG1309 (uncharacterized protein)
- sPLA2 (secretory Phospholipase A2)
- Notum (notum)
- ThrRS (Threonyl-tRNA synthetase)
- CG6431 (uncharacterized protein)
- clt (cricklet)
- AlaRS-m (Alanyl-tRNA synthetase, mitochondrial)
- CG7367 (uncharacterized protein)
- ValRS (Valyl-tRNA synthetase)
- CG6094 (uncharacterized protein)
- Hydr2 (alpha/beta hydrolase2)
- CG11600 (uncharacterized protein)
- CG14903 (uncharacterized protein)
- CG7910 (uncharacterized protein)
- Pgls (6-phosphogluconolactonase)
- smp-30 (Senescence marker protein-30)
- CG5068 (uncharacterized protein)
- alpha-Est9 (alpha-Esterase-9)
- CG17097 (uncharacterized protein)
- CG18284 (uncharacterized protein)
- CG4267 (uncharacterized protein)
- Apt1 (Acyl-protein thioesterase 1)
- Jhe (Juvenile hormone esterase)
- LeuRS (Leucyl-tRNA synthetase)
- CG10357 (uncharacterized protein)
- CG2059 (uncharacterized protein)
- CG4582 (uncharacterized protein)
- CG1986 (uncharacterized protein)
- Ace (Acetylcholine esterase)
- CG7329 (uncharacterized protein)
- CG13562 (uncharacterized protein)
- AlaRS (Alanyl-tRNA synthetase)
- CG10163 (uncharacterized protein)
- Ssl2 (Strictosidine synthase-like 2)
- Est-Q (Esterase Q)
- CG3009 (uncharacterized protein)
- beta-PheRS (Phenylalanyl-tRNA synthetase, beta-subunit)
- alpha-Est3 (alpha-Esterase-3)
- CG10802 (uncharacterized protein)
- sfl (sulfateless)
- Hsl (Hormone-sensitive lipase)
- Lip1 (Lipase 1)
- CG7365 (uncharacterized protein)
- alpha-Est10 (alpha-Esterase-10)
- CG5355 (uncharacterized protein)
- PAPLA1 (Phosphatidic Acid Phospholipase A1)
- CG34448 (uncharacterized protein)
- CG6753 (uncharacterized protein)
- ValRS-m (Valyl-tRNA synthetase, mitochondrial)
- CG17192 (uncharacterized protein)
- Dtd (D-aminoacyl-tRNA deacylase)
- CG7900 (uncharacterized protein)
- dob (doppelganger von brummer)
- mag (magro)
- CG18530 (uncharacterized protein)
- CG18302 (uncharacterized protein)
- CG30503 (uncharacterized protein)
- Lip4 (Lipase 4)
- CG6277 (uncharacterized protein)
- CG17292 (uncharacterized protein)
- sxe2 (sex-specific enzyme 2)
- CG17327 (uncharacterized protein)
- CG6271 (uncharacterized protein)
- CG31089 (uncharacterized protein)
- CG34447 (uncharacterized protein)
- CG5412 (uncharacterized protein)
- bmm (brummer)
- Jhedup (Juvenile hormone esterase duplication)
- GIIIspla2 (Phospholipase A2 group III)
- alpha-Est1 (alpha-Esterase-1)
- CG6283 (uncharacterized protein)
- CG5112 (uncharacterized protein)
- CG5966 (uncharacterized protein)
- CG5377 (uncharacterized protein)
- CG3841 (uncharacterized protein)
- puml (pummelig)
- CG6847 (uncharacterized protein)
- LeuRS-m (Leucyl-tRNA synthetase, mitochondrial)
- CG6295 (uncharacterized protein)
- CG31872 (uncharacterized protein)
- Est-P (Esterase P)
- CG11598 (uncharacterized protein)

Phosphatases (PHOSASE) (180):
5PtaseI, aay, Acph-1, Alp1, Alp10, Alp11, Alp12, Alp13, Alp2, Alp4, Alp5, Alp6, Alp7, Alp8, Alp9, alph, angel, Argp, CanA-14F, CanA1, Cdc14, CG10089, CG10352, CG10376, CG10417,
CG11050, CG11291, CG11425, CG11426, CG11437, CG11438, CG11474, CG11475, CG11597, CG11883, CG12078, CG12091, CG12237, CG12746, CG13197, CG14212, CG14297, CG15035, CG15385, CG15528, CG15739, CG15743, CG15771, CG1637, CG17026,
CG17027, CG17028, CG17029, CG17294, CG17598, CG17746, CG18662, CG2680, CG2921, CG31717, CG31924, CG32487, CG32488, CG34183, CG3632, CG4161, CG42271, CG42327, CG5171, CG5556, CG5561, CG5565, CG5567, CG5577, CG5828,
CG6656, CG6707, CG6805, CG7115, CG7378, CG7789, CG8584, CG9389, CG9391, CG9449, CG9451, CG9452, CG9784, cN-IIIB, csw, cu, Dd, EDTP, Enoph, Epp, eya, fbp, Fcp1, fig, FIG4,
flw, G6P, Gs1l, hzg, INPP5E, Ipp, janA, janB, Lar, laza, Lpin, Mipp1, Mipp2, Mkp, MKP-4, Mkp3, Mppe, mtm, Mtmr6, mts, Nil, Nt5a, Nt5b, Nt5c, NT5E-2,
ocn, Ocrl, Pdp, Pfrx, Pgam5, Pgam5-2, Phlpp, phu, PNKP, Pp1-13C, Pp1-87B, Pp1-Y1, Pp1-Y2, Pp1alpha-96A, Pp2B-14D, Pp2C1, Pp4-19C, PpD3, PpD5, PpD6, Ppm1, PpN58A, PpV, PpY-55A, primo-1,
primo-2, PRL-1, Pten, PTP-ER, Ptp10D, Ptp4E, Ptp52F, Ptp61F, Ptp69D, Ptp99A, Ptpmeg, Ptpmeg2, PTPMT1, puc, rdgC, Sac1, sp3, ssh, Ssu72, stg, Synj, Tps1, ttm2, ttm3, ttm50,
twe, Ublcp1, veil, wun, wun2

Nucleases (hydrolytic mechanism) (NASE) (104):
Pld3, Ire1, cu, mus201, Tengl2, Dcr-2, CG2972, CG7139, EndoU, Rrp1, mre11, Rtc1, CG12917, drosha, CG9117, tos, PNPase, IntS11, Tengl3, Rrp6, DNaseII, Smg6, Clp, AGO1, mei-9,
CG2145, mldr, CG14120, RNaseP:RNA, CG6839, Fen1, CG3165, CG31759, Rai1, RNASEK, CG11980, Snp, RNaseMRP:RNA, aub, CG3358, zuc, Sid, mus81, PolrMT, CG6833, CG18809, pcm, Dis3l2, PAN2, Drep4,
Snm1, CG14062, Tudor-SN, CG13690, CG42360, RpLP0, Dis3, Rat1, egl, WRNexo, Ddx1, Swt1, AGO3, PolG1, AGO2, CG14118, piwi, CG32075, ldbr, Tengl4, slx1, CG43345, Nbr, Gen, CG12877,
Trax, Pop2, CG10214, twin, Rexo5, CG11269, CG16790, CG42391, PolA1, Rad9, Exd2, PolE1, hdm, CG6171, prage, rnh1, PolD1, Dcr-1, Ude, CG3819, Regnase-1, Tengl1, CG12375, EndoG, CG8679,
Cpsf73, RNaseZ, Dna2, CG33346

Thiolester hydrolases (SHYD) (16):
Apt1 Bem46 CG13771 CG1635 CG1638 CG16985 CG16986 CG1774 CG33096 CG4390 CG6567 Hibch iPLA2-VIA Ppt1 Ppt2 tzn

Phosphoric diester hydrolases (PDH) (33):
- Pde1c (Phosphodiesterase 1c)
- Pde6 (Phosphodiesterase 6)
- Pld (Phospholipase D)
- Fic (Fic domain-containing protein)
- CG3376 (uncharacterized protein)
- CG6962 (uncharacterized protein)
- CG15534 (uncharacterized protein)
- Plc21C (Phospholipase C at 21C)
- PGAP5 (Post-GPI attachment to proteins 5)
- CG2818 (uncharacterized protein)
- Pde9 (Phosphodiesterase 9)
- CG14883 (uncharacterized protein)
- Rrp1 (Recombination repair protein 1)
- CG32052 (uncharacterized protein)
- Pde11 (Phosphodiesterase 11)
- gkt (glaikit)
- dnc (dunce)
- Pde8 (Phosphodiesterase 8)
- sl (small wing)
- CG10747 (uncharacterized protein)
- zuc (zucchini)
- CG5895 (uncharacterized protein)
- CG15533 (uncharacterized protein)
- CG3942 (uncharacterized protein)
- CG9394 (uncharacterized protein)
- CG17192 (uncharacterized protein)
- CG16717 (uncharacterized protein)
- CG18135 (uncharacterized protein)
- PLCXD (Phosphatidylinositol-specific phospholipase C X domain containing)
- nSMase (neutral sphingomyelinase)
- norpA (no receptor potential A)
- pn (prune)
- CG11619 (uncharacterized protein)
